Organism: Homo sapiens
Source: Harmonizome dataset KEA Substrates of Kinases
Set type: kinase
Association: substrate-kinase associations from low-throughput or high-throughput phosphoproteomics data
Measurement: association by data aggregation

Genes (19):
- CCND3 (cyclin D3)
- CDC25B (cell division cycle 25B)
- E2F1 (E2F transcription factor 1)
- EEF2K (eukaryotic elongation factor 2 kinase)
- EGFR (epidermal growth factor receptor)
- EWSR1 (EWS RNA binding protein 1)
- GYS1 (glycogen synthase 1)
- HBP1 (HMG-box transcription factor 1)
- HNF4A (hepatocyte nuclear factor 4 alpha)
- MAPKAPK5 (MAPK activated protein kinase 5)
- NR3C1 (nuclear receptor subfamily 3 group C member 1)
- PRKCE (protein kinase C epsilon)
- RPTOR (regulatory associated protein of MTOR complex 1)
- SNX33 (sorting nexin 33)
- STAT1 (signal transducer and activator of transcription 1)
- STRIP1 (striatin interacting protein 1)
- WNT1 (Wnt family member 1)
- ZBTB21 (zinc finger and BTB domain containing 21)
- ZNHIT1 (zinc finger HIT-type containing 1)

Gene list: MAPK11
mitogen-activated protein kinase 11. This gene encodes a member of a family of protein kinases that are involved in the integration of biochemical signals for a wide variety of cellular processes, including cell proliferation, differentiation, transcriptional regulation, and development. The encoded protein can be activated by proinflammatory cytokines and environmental stresses through phosphorylation by mitogen activated protein kinase kinases (MKKs). Alternative splicing results in multiple transcript variants. [provided by RefSeq, Mar 2014] (NCBI Entrez Gene Database, 5600)
Link: http://www.ncbi.nlm.nih.gov/gene/5600
